Inh L1-2 VIP EXPH5 - Brain
Homo sapiens, Enrichr library HuBMAP ASCTplusB augmented 2022

Set type: marker genes of a cell type
Resource: https://hubmapconsortium.github.io/ccf-asct-reporter/

Genes (102):
NKAIN2, TRPM3, SLITRK1, CLVS2, ATP8A1, PLCL1, PHYHIPL, ELAVL3, ANKS1B, B3GAT1, ABCC8, KCNK10, RALYL, SLC1A2, SCTR, TMEM229A, GABRB2, LRRTM3, CDH20, KLHL32, GABRA1, ERMN, GRID2, CTNNA3, ADGRB3,
UNC80, CPLX2, ASPA, HYDIN2, KCTD8, KCNH8, OPCML, SLC24A2, TRMT9B, SVOP, DNM3, FUT9, ADARB2, DGKB, SYT4, LRRTM2, LGI1, CNTNAP5, RGN, SH3GL3, UNC79, SLC7A14, CNDP1, VSTM2B, GABRG2,
DSCAML1, DLG2, SEC14L5, TNR, CADM2, SLCO1A2, GRM1, CALN1, PHACTR3, CACNG2, SV2B, ST8SIA3, ACSL6, CRB1, GRM3, MAGI2, NRXN1, ZNF536, CNTNAP4, NSG2, GABRG1, CLVS1, KCNA1, SRRM4, PEX5L,
AMER2, AKAP6, SPOCK3, ERBB4, GRIA2, STMN4, HCN1, SLC6A1, MYT1L, ESRRG, TF, ARPP21, PLP1, CADPS, OTUD7A, FOLH1, AMER3, MOBP, PSD2, CNTN2, STXBP5L, CDH19, UNC13C, PPFIA2, WSCD2,
ST18, FAM135B
